# DNA metabolic process

Organism: Xenopus laevis
Source: Gene Ontology annotations
Aspect: biological process
Evidence codes: IEA electronic annotation; ISS sequence or structural similarity

Any cellular metabolic process involving deoxyribonucleic acid. This is one of the two main types of nucleic acid, consisting of a long, unbranched macromolecule formed from one, or more commonly, two, strands of linked deoxyribonucleotides.

Genes annotated directly (2):
- dntt.L (DNA nucleotidylexotransferase L homeolog): acts upstream of or within, ISS
- wrn.L (Werner syndrome, RecQ helicase-like L homeolog): acts upstream of or within, ISS

Genes annotated directly: acts upstream of or within, IEA (31):
- actr5.S (ARP5 actin related protein 5 homolog S homeolog)
- dclre1c.S (DNA cross-link repair 1C S homeolog)
- dmc1.L (DNA meiotic recombinase 1 L homeolog)
- dna2.S (DNA replication helicase/nuclease 2 S homeolog)
- dnase1l2.L (deoxyribonuclease I-like 2 L homeolog)
- dnase1l2.S (deoxyribonuclease I-like 2 S homeolog)
- dnase1l3.L (deoxyribonuclease 1l3 L homeolog)
- dnase1l3.S (deoxyribonuclease 1l3 S homeolog)
- dnase2.L (deoxyribonuclease II, lysosomal L homeolog)
- dnase2b.S (deoxyribonuclease II beta S homeolog)
- ino80.L (INO80 complex ATPase subunit L homeolog)
- polb.S (polymerase (DNA directed), beta S homeolog)
- pold2.L (polymerase (DNA directed), delta 2, accessory subunit L homeolog)
- pole.L (polymerase (DNA directed), epsilon, catalytic subunit L homeolog)
- pole2.L (polymerase (DNA directed), epsilon 2, accessory subunit L homeolog)
- poli.S (polymerase (DNA directed) iota S homeolog)
- poll.L (polymerase (DNA) lambda L homeolog)
- polm.S (DNA polymerase mu S homeolog)
- rad51.L (RAD51 recombinase L homeolog)
- rad51.S (RAD51 recombinase S homeolog)
- rev1.L (REV1, DNA directed polymerase L homeolog)
- rev1.S (REV1, DNA directed polymerase S homeolog)
- rev3l.L (REV3 like, DNA directed polymerase zeta catalytic subunit L homeolog)
- rev3l.S (REV3 like, DNA directed polymerase zeta catalytic subunit S homeolog)
- rnf168.L (ring finger protein 168, E3 ubiquitin protein ligase L homeolog)
- rnf168.S (ring finger protein 168, E3 ubiquitin protein ligase S homeolog)
- spo11.S (SPO11 initiator of meiotic double strand breaks S homeolog)
- tatdn1.L (TatD DNase domain containing 1 L homeolog)
- top2a.L (DNA topoisomerase II alpha L homeolog)
- top2b.L (DNA topoisomerase II beta L homeolog)
- top2b.S (DNA topoisomerase II beta S homeolog)

Further genes annotated to more specific terms (286):
chtf18.L, pclaf.S, prkdc.L, helb.L, inip.S, tdg.S, rnf8.S, rad51d.L, csnk2a1.S, ung.L, mgme1.L, xpc.L, rad17.L, mcm6.2.L, hus1.L, rad50.L, wrnip1.L, mpg.L, supt16h.L, pif1.L, mms22l.L, gmnc.S, dnase1.L, eme2.L, terf2.L,
hormad1.S, htr1a.L, rfc3.L, batf.L, samhd1.L, abraxas1.S, tinf2.L, apex2.L, trip13.L, cenps.L, dtl.L, alkbh2.L, rag1.S, aptx.L, smchd1.L, spata22.L, rpa3.L, mcm7.L, mus81.L, ddx1.L, ticrr.L, cdca5.L, rdm1.L, gins3.L, pola2.L,
rad52.S, rnf138.S, cry-dash.L, dmap1.L, rnf8.L, kin.S, nme3.S, tipin.S, uvrag.S, terf2.S, gtf2h2.S, ube2t.S, tdp1.L, rag2.S, orc6.L, rfwd3.L, recql.L, dclre1b.L, gins4.L, rad23b.S, cdca5.S, mcm5.L, rpa2.S, xrcc4.L, xpa.L,
wdhd1.L, pgbd5.L, fancd2.L, dffb.S, pms1.S, zfyve26.L, palb2.L, acd.S, fanca.L, hells.L, fanci.L, ccnb1ip1.L, ercc8.S, mcmbp.L, fancl.L, psme4.L, tet2.S, rfc2.L, babam1.L, polk.L, nbn.L, mlh1.S, mcm4.L, parp2.L, fignl1.L,
mcm2.S, polg2.L, pcna.S, zpr1.L, sanbr.L, fmr1.L, nsmce2.L, brca1.L, prim1.S, pola1.S, ercc6.L, apex1.L, pot1.L, usp47.L, primpol.L, xrcc1.L, mbtd1.L, lig1.L, dclre1a.L, mbd4.L, lig4.L, fmr1.S, shoc1.L, ticrr.S, carm1.S,
mre11.L, twnk.L, polq.L, gtf2h5.L, rfwd3.S, ddb2.L, msh5.L, mcm8.L, recql4.L, rnaseh2a.L, terf1.L, tdp2.S, rfc5.L, uvrag.L, trex2.S, nsmce1.L, polg.L, slx4.L, eepd1.L, fancc.L, mcm4.S, exd2.S, cdt1.S, nsmce4a.L, rfc5.S,
ercc2.L, mgme1.S, smug1.L, polh.S, ercc4.L, mcm6.S, mms19.L, cdt1.L, tert.L, rag1.L, vcp.S, hmbox1.S, apex1.S, acd.L, alkbh3.L, ogg1.L, zmcm3.L, rrm1.L, nabp2.L, mcm6.L, dhx36.S, nudt1.S, fen1.L, lig3.L, tet3.L,
rnf212b.L, parp2.S, cdc6.L, hmces.L, fancm.L, tp53bp1.L, orc3.S, ercc3.L, xrcc3.L, rpa1.L, rfc4.L, eme1.L, sprtn.S, gin1.L, sfr1.L, orc5.L, smc5.S, msh3.L, xrcc6.L, dtl.S, pold3.L, stn1.S, slx1a.L, atm.L, brcc3.L,
cdc45.S, mnat1.L, prim2.S, tet3.S, rfc1.L, msh2.L, smc6.L, tipin.L, gtf2h1.S, kmt5b.L, fen1.S, kmt5b.S, rad50.S, traip.L, XB5765667.L, aplf.L, parp1.L, top1.L, terf2ip.L, nme3.L, xndc1n.L, ssbp1.L, ercc5.L, blm.S, msh6.L,
pold1.L, faap100.L, cdc45.L, rpa3.S, mcm2.L, fancf.L, rtel1.L, blm.L, exo1.S, rad51c.L, nhej1.S, orc2.S, dnase1l1.S, top3b.L, mcm5.S, gtf2h1.L, pgbd5.S, gins1.S, cdc6.S, gtf2h4.S, fancg.S, xrcc5.L, donson.L, mcm9.L, gtf2h3.L,
rbbp8.L, phr.L, rad9a.L, top3a.L, recql5.L, exd2.L, pms2.L, nsmce4a.S, faap24.L, neil2.L, rpa2.L, hmbox1.L, pnkp.S, mutyh.L, mcm7.S, brca2.L, top1.2.S, ssbp1.S, topbp1.L, babam2.L, mlh3.L, mcm10.L, kmt5c.L, rad9b.L, ercc1.L,
dctpp1.L, neil3.L, npm1.S, nabp2.S, tet2.L, mcm3.L, fto.L, fan1.L, rad23b.L, orc4.L, parp3.L

Identifier: GO:0006259
Synonyms: cellular DNA metabolism; DNA metabolism
Parent terms: is a nucleic acid metabolic process
Child terms with annotated genes: telomere maintenance (30); DNA double-strand break processing (7); formation of extrachromosomal circular DNA (2); DNA replication (101); DNA topological change (7); DNA replication initiation (24); DNA repair (198); base-excision repair, AP site formation (1); DNA damage tolerance (11); DNA modification (1); DNA catabolic process (8); DNA recombination (68); DNA integration (2); DNA strand elongation (4); mitochondrial DNA metabolic process (8); DNA replication, Okazaki fragment processing (1); meiotic DNA double-strand break formation (2); DNA protection (2); DNA-templated DNA replication maintenance of fidelity (15); DNA biosynthetic process (21); DNA strand resection involved in replication fork processing (5); chromosomal 5-methylcytosine DNA demethylation pathway (4)
